# autosomal dominant Charcot-Marie-Tooth disease type 2 due to TFG mutation

Organism: Homo sapiens
Source: GenCC gene-disease validity submissions

Genes (1):
- TFG (trafficking from ER to golgi regulator): supportive (autosomal dominant, Orphanet) PMID:25098539

Identifier: MONDO:0018567
